GO term: 1-phosphatidylinositol-3-kinase activity
Species: Bos taurus
Database: Gene Ontology annotations
Description: Catalysis of the reaction: a 1-phosphatidyl-1D-myo-inositol + ATP = a 1-phosphatidyl-1D-myo-inositol 3-phosphate + ADP + H+.
Identifier: GO:0016303
Synonyms: 1-phosphatidylinositol 3-kinase activity; PI3-kinase activity; PI3K; PtdIns-3-kinase activity
Parent terms: is a phosphatidylinositol kinase activity
Aspect: molecular function
Evidence codes: IBA biological aspect of ancestor; IDA direct assay; IEA electronic annotation

Genes annotated directly (3):
- PIK3C2G (phosphatidylinositol-4-phosphate 3-kinase catalytic subunit type 2 gamma): enables, IEA
- PIK3CA (phosphatidylinositol-4,5-bisphosphate 3-kinase catalytic subunit alpha): enables, IDA PMID:11038173; IDA PMID:1322797; IEA; IBA
- PIK3CG (phosphatidylinositol-4,5-bisphosphate 3-kinase catalytic subunit gamma): enables, IEA

Genes annotated directly: enables, IEA; IBA (5):
- PIK3C2A (phosphatidylinositol-4-phosphate 3-kinase catalytic subunit type 2 alpha)
- PIK3C2B (phosphatidylinositol-4-phosphate 3-kinase catalytic subunit type 2 beta)
- PIK3C3 (phosphatidylinositol 3-kinase catalytic subunit type 3)
- PIK3CB (phosphatidylinositol-4,5-bisphosphate 3-kinase catalytic subunit beta)
- PIK3CD (phosphatidylinositol-4,5-bisphosphate 3-kinase catalytic subunit delta)
